GAD Gene-Disease Associations
Organism: Homo sapiens
Source: Harmonizome
Gene-disease associations curated from genetic association studies

CYP3A5, GSTM1 (aflatoxin-albumin; disease cluster belonging to disease group other (Genetic Association Database))
CYP2D6 (simvastatin treatment, efficacy and tolerability; disease cluster belonging to disease group pharmacogenomic (Genetic Association Database))
EGFR (radiation sensitivity; disease cluster belonging to disease group unknown (Genetic Association Database))
RHD (rhd-negative sensitized pregnancy; disease cluster belonging to disease group unknown (Genetic Association Database))
CCR5, TGFB1 (berylliosis; sarcoidosis; disease cluster belonging to disease group infection (Genetic Association Database))
DRD2, SLC6A3 (stuttering; An articulation disorder characterized by involuntary sound repetition and disruption or blocking of speech. (Human Disease Ontology, DOID_0060243))
ABCB1, ABCC1, ABCC2, ABCG2 (nelfinavir pharmacokinetics; disease cluster belonging to disease group pharmacogenomic (Genetic Association Database))
CLCN1 (myotonia; An involuntary and painless delay in the relaxation of skeletal muscle following contraction or electrical stimulation. (Human Phenotype Ontology, HP_0002486))
APOE (brain injuries; closed head injuries; head injuries, closed; disease cluster belonging to disease group neurological (Genetic Association Database))
DDIT3 (apoptosis)
ALDOA, G6PD, GSTM1, ITPA, VDR (anemia; A reduction in the number of circulating erythrocytes or in the quantity of hemoglobin. (Experimental Factor Ontology, EFO_0004272))
HLA-DPA1, HLA-DPB1, HLA-DQA1, HLA-DQB1 (leishmaniasis; Leishmaniasis is a disease caused by protozoan parasites that belong to the genus Leishmania and is transmitted by the bite of certain species of sand fly (subfamily Phlebotominae). (Experimental Factor Ontology, EFO_0005044))
TRPV6 (hypercalciuria; kidney calculi; disease cluster belonging to disease group metabolic (Genetic Association Database))
CFTR, PRSS1, SPINK1 (pancreas divisum; disease cluster belonging to disease group unknown (Genetic Association Database))
CFTR, SNAP29 (urogenital abnormalities; The presence of any abnormality of the genitourinary system. (Human Phenotype Ontology, HP_0000119))
TNF (lep. leprosy; disease cluster belonging to disease group immune (Genetic Association Database))
CD14 (cd14 expression; disease cluster belonging to disease group immune (Genetic Association Database))
ADRB2 (persistent bronchial hyperresponsiveness; disease cluster belonging to disease group other (Genetic Association Database))
TLR2 (genital herpes; herpes genitalis; disease cluster belonging to disease group unknown (Genetic Association Database))
ABCB1, ABCC2, SLC22A8, SLCO1B1, SLCO2B1, SLIT3 (pravastatin kinetics; disease cluster belonging to disease group pharmacogenomic (Genetic Association Database))
GHR (turner syndrome; No OMIM mapping, confirmed by DO. [LS]. (Human Disease Ontology, DOID_3491))
MTHFR, VDR (hyperthyroidism; A thyroid gland disease that involves an over production of thyroid hormone. (Human Disease Ontology, DOID_7998))
F9 (hemophilia b; An inherited blood coagulation disease that has_material_basis_in Factor IX deficiency, which makes coagulation much more prolonged. The disease is inherited as an X-linked recessive trait. (Human Disease Ontology, DOID_12259))
CYP2C9 (torsemide pharmacokinetics; disease cluster belonging to disease group pharmacogenomic (Genetic Association Database))
CASP8, COMT, CYP19A1, ESR1, TP53 (prostate carcinoma; A prostate cancer that has_material_basis_in abnormally proliferating cells derives_from epithelial cells. (Human Disease Ontology, DOID_10286))
ADRB1, CYP2D6, GNAS (timolol pharmacokinetics; disease cluster belonging to disease group unknown (Genetic Association Database))
G6PC2, MTNR1B, PRDM5, ZMAT4 (blood glucose)
CYP2C19 (gastroesophageal reflux; heartburn; disease cluster belonging to disease group unknown (Genetic Association Database))
APEX1, TGFB1 (radiotherapy)
SLC25A13 (cholestasis, intrahepatic; intrahepatic cholestasis; disease cluster belonging to disease group unknown (Genetic Association Database))
